Organism: Homo sapiens
Source: Alliance of Genome Resources disease annotations
Evidence codes: IAGP association of genotype and phenotype

Associated genes (1):
- SPPL2A (signal peptide peptidase like 2A): implicated, IAGP

Disease: immunodeficiency 86
A T cell deficiency that is characterized by susceptibility to mycobacterial disease after exposure to BCG vaccine and that has material basis in homozygous mutation in the SPPL2A gene on chromosome 15q21.
Identifier: DOID:0061056
Synonyms: IMD86; immunodeficiency 86, mycobacteriosis
Parent terms: is a autosomal recessive disease; is a T cell deficiency; is a Mycobacterium Infections
